urogenital system development
Mus musculus, miEAA, miRPathDB GO Biological process mature

microRNAs (4):
mmu-miR-133a-3p, mmu-miR-133b-3p, mmu-miR-1949, mmu-miR-503-5p
